# postganglionic parasympathetic fiber development

Organism: Gallus gallus
Source: Gene Ontology annotations
Aspect: biological process
Evidence codes: IEA electronic annotation

The process whose specific outcome is the progression of the postganglionic portion of the parasympathetic fiber over time, from its formation to the mature structure. The parasympathetic fiber is one of the two divisions of the vertebrate autonomic nervous system. Parasympathetic nerves emerge cranially as pre ganglionic fibers from oculomotor, facial, glossopharyngeal and vagus and from the sacral region of the spinal cord. Most neurons are cholinergic and responses are mediated by muscarinic receptors. The parasympathetic system innervates, for example: salivary glands, thoracic and abdominal viscera, bladder and genitalia.

Genes annotated directly (1):
- GDNF (glial cell derived neurotrophic factor): involved in, IEA

Identifier: GO:0021784
Parent terms: is a autonomic nervous system development; part of peripheral nervous system development; part of parasympathetic nervous system development
